Pseudochaenichthys georgianus: curated Gene Ontology annotations
Source: UniProt-GOA
Evidence codes: ISS sequence or structural similarity

sarcoplasm (cellular component, GO:0016528)
- mb (Myoglobin): located in, ISS

nitrite reductase activity (molecular function, GO:0098809)
- mb: enables, ISS

oxygen carrier activity (molecular function, GO:0005344)
- mb: enables, ISS

peroxidase activity (molecular function, GO:0004601)
- mb: enables, ISS

removal of superoxide radicals (biological process, GO:0019430)
- mb: involved in, ISS
